iModulon: deletion-2
Species: Escherichia coli K-12
Database: iModulonDB, PRECISE 278
Function: Large deletion of 171 genes during evolution
Category: Genomic Alterations
Method: independent component analysis of RNA-seq profiles; genes with weights of opposite sign move in opposite directions

Genes (110):
- rbsB (ribose ABC transporter periplasmic binding protein): weight +0.155
- ydcY (DUF2526 domain-containing protein YdcY): weight +0.125
- ydcF (DUF218 domain-containing protein YdcF): weight +0.107
- b4493_2: weight +0.106
- ydbK (putative pyruvate-flavodoxin oxidoreductase): weight +0.100
- b4493_1: weight +0.100
- ydcH (DUF465 domain-containing protein YdcH): weight +0.098
- ddpX (D-alanyl-D-alanine dipeptidase): weight +0.098
- frmB (S-formylglutathione hydrolase FrmB): weight -0.097
- uspF (universal stress protein F): weight +0.097
- sutR (DNA-binding transcriptional dual regulator SutR): weight +0.096
- pdxI (pyridoxal reductase): weight +0.095
- osmC (osmotically inducible peroxiredoxin OsmC): weight +0.095
- ydcJ (DUF1338 domain-containing protein YdcJ): weight +0.093
- rimL (ribosomal-protein-L12-serine N-acetyltransferase): weight +0.093
- dosC (diguanylate cyclase DosC): weight +0.093
- frmR (DNA-binding transcriptional repressor FrmR): weight -0.091
- ydcU (putative ABC transporter membrane subunit YdcU): weight +0.091
- sra (ribosome-associated protein Sra): weight +0.091
- pptA (tautomerase PptA): weight +0.090
- frmA (S-(hydroxymethyl)glutathione dehydrogenase): weight -0.089
- ydcV (putative ABC transporter membrane subunit YdcV): weight +0.089
- adhP (ethanol dehydrogenase/alcohol dehydrogenase): weight +0.089
- recT (recombinase RecT): weight +0.087
- yncE (PQQ-like domain-containing protein YncE): weight +0.087
- aldA (aldehyde dehydrogenase A): weight +0.086
- ydcS (putative ABC transporter periplasmic binding protein/polyhydroxybutyrate synthase): weight +0.086
- ydcT (putative ABC transporter ATP-binding protein YdcT): weight +0.084
- yddG (amino acid exporter YddG): weight +0.084
- ddpF (putative D,D-dipeptide ABC transporter ATP-binding subunit DdpF): weight +0.084
- ddpC (putative D,D-dipeptide ABC transporter membrane subunit DdpC): weight +0.084
- ddpA (putative D,D-dipeptide ABC transporter periplasmic binding protein): weight +0.084
- b4492_3: weight +0.083
- feaB (phenylacetaldehyde dehydrogenase): weight +0.082
- ydcL (DUF3313 domain-containing lipoprotein YdcL): weight +0.082
- ydcK (putative acyltransferase YdcK): weight +0.081
- tehB (tellurite methyltransferase): weight +0.081
- ydcO (putative transport protein YdcO): weight +0.081
- maeA (malate dehydrogenase (oxaloacetate-decarboxylating)): weight +0.081
- dbpA (ATP-dependent RNA helicase DbpA): weight +0.080
- hokB (toxin HokB): weight +0.080
- ttcA (tRNA cytosine(32) 2-sulfurtransferase TtcA): weight +0.079
- ydaW (putative uncharacterized protein YdaW): weight +0.079
- patD (gamma-aminobutyraldehyde dehydrogenase): weight +0.079
- racR (DNA-binding transcriptional regulator RacR): weight +0.078
- digH (divisome localized glycosyl hydrolase): weight +0.078
- paaX (DNA-binding transcriptional repressor PaaX): weight +0.077
- hrpA (ATP-dependent 3'->5' RNA helicase HrpA): weight +0.077
- insQ (putative RNA-guided DNA endonuclease InsQ): weight +0.077
- mnaT (L-amino acid N-acyltransferase): weight +0.077
- curA (NADPH-dependent curcumin/dihydrocurcumin reductase): weight +0.077
- fdnI (formate dehydrogenase N subunit gamma): weight +0.077
- hslJ (lipoprotein implicated in Novobiocin resistance): weight +0.076
- ynbC (hydrolase/methyltransferase domain-containing protein YnbC): weight +0.076
- b1459_1: weight +0.076
- yddE (PF02567 family protein YddE): weight +0.076
- dgcM (diguanylate cyclase DgcM): weight +0.075
- cybB (superoxide oxidase): weight +0.075
- yddH (flavin reductase-like protein YddH): weight +0.075
- ydbJ (DUF333 domain-containing protein YdbJ): weight +0.075
- paaJ (beta-ketoadipyl-CoA thiolase): weight +0.074
- opgD (glucans biosynthesis protein D): weight +0.074
- yncG (putative glutathione S-transferase YncG): weight +0.074
- feaR (DNA-binding transcriptional activator FeaR): weight +0.073
- azoR (FMN dependent NADH:quinone oxidoreductase): weight +0.073
- rlhA (23S rRNA 5-hydroxycytidine C2501 synthase): weight +0.073
- pqqL (periplasmic metalloprotease): weight +0.073
- paaK (phenylacetate-CoA ligase): weight +0.072
- pqqU (pyrroloquinoline quinone outer membrane transporter): weight +0.072
- narZ (nitrate reductase Z subunit alpha): weight +0.071
- narW (NarW, putative private chaperone for NarZ nitrate reductase subunit): weight +0.070
- zntB (Zn(2(+)):H(+) symporter): weight +0.069
- intR (putative integrase): weight +0.069
- paaY (2-hydroxycyclohepta-1,4,6-triene-1-carboxyl-CoA thioesterase): weight +0.069
- hicB (antitoxin of the HicA-HicB toxin-antitoxin system/ DNA-binding transcriptional repressor HicB): weight +0.069
- yddA (ABC transporter family protein YddA): weight +0.069
- rbsK (ribokinase): weight -0.069
- tehA (tellurite resistance protein): weight +0.068
- ydaS (putative DNA-binding transcriptional regulator YdaS): weight +0.066
- ydeN (putative sulfatase YdeN): weight +0.065
- b4492_1: weight +0.065
- ydcR (fused putative DNA-binding transcriptional regulator/putative aminotransferase YdcR): weight +0.064
- ddpD (putative D,D-dipeptide ABC transporter ATP-binding subunit DdpD): weight +0.064
- yqhD (NADPH-dependent aldehyde reductase YqhD): weight -0.064
- ydbH (putative intermembrane phospholipid transport protein YdbH): weight +0.063
- yddB (putative TonB-dependent receptor YddB): weight +0.063
- smrA (DNA endonuclease SmrA): weight +0.062
- tynA (copper-containing amine oxidase): weight +0.062
- nhoA (arylamine N-acetyltransferase): weight +0.062
- narY (nitrate reductase Z subunit beta): weight +0.062
- ddpB (putative D,D-dipeptide ABC transporter membrane subunit DdpB): weight +0.062
- mcbR (DNA-binding transcriptional dual regulator McbR): weight +0.061
- deoA (thymidine phosphorylase): weight -0.061
- deoC (deoxyribose-phosphate aldolase): weight -0.059
- paaH (3-hydroxyadipyl-CoA dehydrogenase): weight +0.058
- abgR (putative LysR-type DNA-binding transcriptional regulator AbgR): weight +0.057
- ynbD (phosphatase domain-containing protein YnbD): weight +0.056
- trkG (Na(+)-dependent K(+) transporter TrkG): weight +0.055
- ydbD (DUF2773 domain-containing protein YdbD): weight +0.055
- ompN (outer membrane porin N): weight +0.054
- dosP (oxygen-sensing c-di-GMP phosphodiesterase DosP): weight +0.053
- fliE (flagellar protein FliE): weight +0.052
- ydaU (DUF1376 domain-containing protein YdaU): weight +0.051
- narV (nitrate reductase Z subunit gamma): weight +0.050
- fliQ (flagellar biosynthesis protein FliQ): weight -0.050
- ydcZ (putative transport protein YdcZ): weight +0.049
- fdnG (formate dehydrogenase N subunit alpha): weight +0.049
- ydcA (protein YdcA): weight +0.048
- yddM (DNA-binding transcriptional regulator YddM): weight +0.047
- yicS (uncharacterized protein YicS): weight +0.047
